Set: PMC5963710 F7
Species: Homo sapiens
Database: Enrichr library PFOCR Pathways 2023
Study: PMC5963710
Set type: genes read from a pathway figure of a published paper
Resource: https://pfocr.wikipathways.org/

Genes (21):
- RBX1-PS
- BTRC (beta-transducin repeat containing E3 ubiquitin protein ligase)
- NLK (nemo like kinase)
- RBX1 (ring-box 1)
- WIF1 (Wnt inhibitory factor 1)
- SKP1 (S-phase kinase associated protein 1)
- SMAD4 (SMAD family member 4)
- RHOA (ras homolog family member A)
- SMAD3 (SMAD family member 3)
- PSEN1 (presenilin 1)
- DVL1 (dishevelled segment polarity protein 1)
- GSK3B (glycogen synthase kinase 3 beta)
- TP53 (tumor protein p53)
- APC (APC regulator of Wnt signaling pathway)
- CER1 (cerberus 1, DAN family BMP antagonist)
- CUL1 (cullin 1)
- DAAM1 (dishevelled associated activator of morphogenesis 1)
- ROCK2 (Rho associated coiled-coil containing protein kinase 2)
- WNT11 (Wnt family member 11)
- MYC (MYC proto-oncogene, bHLH transcription factor)
- SIAH1 (siah E3 ubiquitin protein ligase 1)
